Transcription factor: L3MBTL4 (L3MBTL histone methyl-lysine binding protein 4)
Species: Homo sapiens
Database: ChEA3 tissue library, liver
Content: genes co-expressed with the factor in samples of this tissue

Co-expressed genes (300):
ABCA6, A1CF, SOX5, ABCA8, PIK3C2G, CYP4V2, GYS2, ARHGEF26, CFAP57, PUS10, SLC2A2, FAM47E, TENM1, SORBS2, SLC41A2, SLC22A25, ABCA9, CYP2C9, CDO1, PDE3B, XYLB, CYP3A5, GAS2, SLC25A13, ACSM2A,
LPAL2, SORL1, ACOX1, PCCA, CCDC158, NR1H4, PFKFB1, FGD4, PAH, BHMT2, ABHD18, NFIA, VWA8, CYP2C8, KLKB1, UTS2B, NR5A2, MASP1, FYB2, ASPA, TOM1L1, SLC10A5, AIG1, SRD5A1, CPB2,
ABCC9, CLMN, BCKDHB, ACADL, ARK2C, SLCO1B1, FMO4, SPATA6L, PSD3, DMGDH, IQGAP2, XDH, IYD, CYP3A43, NSUN6, F13B, TAPT1, C8A, RP11-959F10.6, UPB1, DPYD, ACADM, UGP2, AKR1C6P, TUBE1,
MMUT, RAPGEF4, SAR1B, LPIN2, CBR4, NADK2, AGMO, SLC35D1, DHTKD1, NUGGC, CCDC125, MYO1B, ACSM2B, EHHADH, PPARGC1A, SEPSECS, HSP90B2P, ABCB11, RNF152, C8B, N4BP2L1, ACBD5, PER3, HAO1, APBA1,
BAAT, SCP2, RP11-400G3.5, TMEM131L, LONP2, HNMT, PON1, ACOT12, ENTPD5, WWP1, ANGPTL3, RORA, ADH1B, DECR1, ADHFE1, TDRD6, BCO2, CLPX, GLYATL1, FAM149A, AR, ALDOB, SERPINC1, GRB14, C6,
SLC38A4, ARG1, ETFDH, AADAC, FMO3, HOMER2, EPB41L4B, ADH6, ZNF385B, CYP4F3, KMO, SLCO1A2, ETFBKMT, MYO16, IFT88, RUNDC3B, CYP2J2, F9, CAT, PBLD, LECT2, ACSL1, EPHX2, LRRC2, CYP39A1,
ANKRD20A19P, CPS1, LEPR, COX6B1P4, GCKR, ENPEP, KCND3, MTND4P19, RAPH1, FOLH1, CYP7B1, RALGAPA2, AFM, SLC17A3, TMT1A, GPLD1, GHR, HAO2, GRAMD1C, SLC10A1, SLC28A1, NDRG2, AASS, RASGEF1B, HGD,
SUCLG2, KYNU, SIRT5, CTC-281F24.3, PANK1, CNTLN, PCTP, GBP7, HSD11B1, SRD5A2, ALDH5A1, SLC47A1, FBXW11P1, GBA3, GATM, SLC2A9, HLF, KCTD9P4, SORBS1, SFXN2, SLC25A27, MTND4P20, COLEC10, SLC6A1, PIPOX,
FMO5, TTC39C, SMIM14, TDRD15, LRRC28, FYTTD1P1, LARP1B, MAT1A, CYP4A22, HOGA1, ACAA2, DPYS, OTC, ALDH8A1, CEP43, GLYAT, CLYBL, NR3C2, CYP2C18, LDLRAD4, CFH, PON3, F11, MBL2, BHMT,
SLC17A1, HNF4G, ABCA10, HSD17B4, APOL6, ACMSD, CGNL1, DAO, TDO2, PLA2G12B, KNG1, ITIH1, KLF12, ITPR2, CHN2, ADH1A, CACNB2, DBT, CPEB3, CCDC38, LARP4, PNPO, CYP2C19, CCDC198, ACADSB,
ST3GAL6, ABCG5, CCL16, MAP3K2, PHYH, B4GALNT2, MPDZ, AZGP1, GC, ALB, CYB5A, CYP4A11, DCDC1, SULT2A1, CPNE8, OGDHL, HRG, ZMAT1, CP, NHLRC2, AKR1B15, CPED1, ABCB4, CLN5, SPRYD4,
PRKAG2, SERPIND1, PRRG4, ALDH6A1, TMEM220, CTSO, CYP4F2, SLC46A3, ACACB, BLNK, HIBCH, EVA1A, ADRA1A, PTPN3, PGM1, WDR72, NIT2, SLC17A4, NFX1, RP11-737O24.3, ACAD11, SALL1, SCML1, SLCO1B7, MTMR10
